GO0005793 endoplasmic reticulum golgi intermediate compartment
Homo sapiens, miEAA, miRWalk GO mature

microRNAs (73):
hsa-let-7a-5p, hsa-let-7b-5p, hsa-let-7e-5p, hsa-miR-1-3p, hsa-miR-101-3p, hsa-miR-106b-3p, hsa-miR-10a-5p, hsa-miR-1229-3p, hsa-miR-124-3p, hsa-miR-125b-5p, hsa-miR-1304-5p, hsa-miR-130b-3p, hsa-miR-130b-5p, hsa-miR-142-3p, hsa-miR-148a-3p, hsa-miR-149-5p, hsa-miR-155-5p, hsa-miR-16-5p, hsa-miR-17-5p, hsa-miR-181b-5p, hsa-miR-183-5p, hsa-miR-185-5p, hsa-miR-18a-3p, hsa-miR-1909-3p, hsa-miR-191-5p,
hsa-miR-1914-5p, hsa-miR-192-5p, hsa-miR-193b-3p, hsa-miR-195-5p, hsa-miR-197-3p, hsa-miR-200b-3p, hsa-miR-200c-3p, hsa-miR-21-5p, hsa-miR-210-3p, hsa-miR-215-5p, hsa-miR-221-3p, hsa-miR-222-3p, hsa-miR-23b-3p, hsa-miR-24-3p, hsa-miR-26a-5p, hsa-miR-26b-5p, hsa-miR-27b-3p, hsa-miR-301a-3p, hsa-miR-30a-5p, hsa-miR-30b-5p, hsa-miR-32-5p, hsa-miR-320a-3p, hsa-miR-324-3p, hsa-miR-324-5p, hsa-miR-331-3p,
hsa-miR-335-5p, hsa-miR-34a-5p, hsa-miR-375-3p, hsa-miR-421, hsa-miR-423-3p, hsa-miR-451a, hsa-miR-484, hsa-miR-486-5p, hsa-miR-615-3p, hsa-miR-652-3p, hsa-miR-7-5p, hsa-miR-744-5p, hsa-miR-769-3p, hsa-miR-769-5p, hsa-miR-877-3p, hsa-miR-877-5p, hsa-miR-9-5p, hsa-miR-92a-3p, hsa-miR-93-3p, hsa-miR-93-5p, hsa-miR-96-5p, hsa-miR-98-5p, hsa-miR-99a-5p
